# molybdate ion transmembrane transporter activity

Organism: Aspergillus nidulans FGSC A4
Source: Gene Ontology annotations
Aspect: molecular function
Evidence codes: IBA biological aspect of ancestor; IEA electronic annotation

Enables the transfer of molybdate (MoO4 2-) ions from one side of a membrane to the other. Molybdate is the bivalent anion derived from molybdic acid.

Genes annotated directly (1):
- ANIA_04645 (putative sulfate/molybdate transporter): enables, IBA; IEA

Identifier: GO:0015098
Synonyms: molybdate transporter activity
Parent terms: is a transmembrane transporter activity
